# cystathionine gamma-lyase activity

Organism: Dictyostelium discoideum
Source: Gene Ontology annotations
Aspect: molecular function
Evidence codes: IBA biological aspect of ancestor; IEA electronic annotation; ISS sequence or structural similarity

Catalysis of the reaction: L-cystathionine + H2O = 2-oxobutanoate + L-cysteine + NH4+.

Genes annotated directly (1):
- cysA (cystathionine gamma-lyase): enables, ISS; IBA; IEA

Identifier: GO:0004123
Parent terms: is a carbon-sulfur lyase activity
